Organism: Mus musculus
Source: miEAA, NPInter mature

microRNAs (8):
mmu-miR-141-3p, mmu-miR-6240, mmu-miR-200a-3p, mmu-miR-7220-3p, mmu-miR-182-5p, mmu-miR-96-5p, mmu-miR-6370, mmu-miR-216a-5p

microRNA set: NONMMUG008214
